Organism: Homo sapiens
Source: DIANA-TarBase v9

Targets supported by Chimeric fragments (4):
CFL1, HAUS6, MID1, STAG2

Targets supported by Chimeric fragments, HITS-CLIP (1):
PRELID3B

Targets supported by Chimeric fragments, PAR-CLIP (5):
CASP3, DICER1, PURA, SIX4, ZFP36

Targets supported by HITS-CLIP (441):
BMPR2, KLHL11, FOXP1, SEPTIN3, PKN2, SYNE1, ENSG00000256500, GLS2, TAF2, CYLD, BAP1, NECAB1, WDR6, ARHGEF3, FADS2, KDM3B, NFS1, CYP1B1, TMCO1, SYTL2, EIF3D, TBC1D30, DHX8, UTY, ENSG00000285708,
TMEM131, USP32, FCHO2, YME1L1, ATMIN, NHERF1, SRP72, GAD2, CSNK1A1, XBP1, PSD3, ITPR2, TOX3, DKK1, CHSY1, CELSR2, RAB23, CDH11, UBR3, HSF2, MAGI3, NOL6, PTPRD, TLN1, ATP5F1B,
NUDT4B, USP47, DDX46, UNG, TNS1, DMXL1, POLDIP3, TNIK, IQGAP1, TSR2, BSN, NUDC, LIFR, CUL2, CDC73, RARS1, SSR2, MBOAT2, PTX3, UBE2Z, HNRNPDL, CTTNBP2, GRINA, TMED10, OXR1,
NRARP, SESTD1, ATRNL1, LRP1, MLLT3, MSANTD3, ZNF436, BCL9, ZCCHC14, CREBBP, GPER1, BAG3, NAV2, ELP1, ZNF414, CLSPN, CDC42, SLF2, TTBK2, THAP4, CNOT8, NIN, GRHL2, BRD1, LRRC8B,
PRR5, ENSG00000289694, FBXL4, ENSG00000289517, NEDD9, BPNT2, PIM2, STIMATE, LIMS1, NLGN2, DNAJC21, GNAQ, AP2M1, NEFH, ACO1, TOM1L2, ENSG00000254553, ABHD5, RAPGEF1, TANC2, MRPL3, DYNC1H1, RNF115, NMT1, GPBP1L1,
KLF10, SYT13, RNF146, ZBTB8A, VPS39, MED13L, IFT172, LIMK1, IPO5, SESN1, VEZT, CADPS, MBD1, LRP1B, TGFBR1, BBX, REPS1, ADGRB3, NCOA1, NDUFS1, BAZ1B, LRP8, PITPNA, PDIA3, TRAPPC11,
TMEM33, PDLIM1, ANKHD1, NFE2L1, FAF2, KANK4, LIMK2, USP9Y, ZNF638, FNIP1, CYB5B, USP54, GALNT4, ITFG1, KCNK2, NRIP1, BHLHE41, YAP1, SEC61A1, BCAS1, IGFBP5, SLC38A1, DOCK8, PARP4, KDM5A,
NEDD4L, GRIN2B, FRMD3, DHX32, CEBPB, NES, RAB10, ATP6V0C, PIP4K2A, JPT2, POLR3C, POM121, RBFOX1, VPS26A, AGFG1, E2F8, ENSG00000289027, NPLOC4, SYNE2, ENSG00000285953, SLC38A4, SLC23A2, IFNAR1, ATXN1, VPS13A,
GFM1, DDI2, RPF2, DBT, PHKA1, YES1, SHISA9, H1-2, RC3H2, MAPK8IP3, RASEF, ANKRD12, SLC35A2, RPL37, SALL4, FGD4, FKBP4, PDK3, ADH5, NUTF2, PEDS1-UBE2V1, SETBP1, PPP1R13B, INO80, NUP214,
CPM, TBC1D14, PDZD2, PLK2, HERC4, NEXMIF, STIMATE-MUSTN1, TMEM25, RSC1A1, RBM41, TRIB2, PLA2G4A, AUTS2, PAFAH1B3, MAN2A2, MYB, GNS, CEP43, GALC, LASP1, GATA3, MRPL52, RAP1GDS1, CDK19, ENSG00000288591,
ADAM12, HSPA13, PXN, FERMT2, FAT3, MYOF, ENSG00000288684, ABI3BP, ATXN1L, HSPA8, GLOD4, VAMP2, RORB, PFDN4, ATR, MATCAP2, STAMBPL1, ESRP2, HIF1A, EPB41L2, TOMM34, HEXB, MAP1A, PPP1R2, KIDINS220,
ASCC3, DDX17, DDX3X, SPIN1, PGR, ATG9A, UNC13A, ACOT7, TAF6, BRD10, SMARCC1, ADGRL2, CPD, RIGI, CDCA7L, MRPL24, STAM, NRDC, METAP1, HIVEP3, BTBD7, COL1A1, ANP32B, SPATS2, ENSG00000289700,
UNC79, SLC31A1, ZBTB4, FMNL2, XRN2, GTF3C1, B4GALNT3, GRIA1, CDC123, NXT2, VCAN, ALKBH1, FGD6, FBXO7, NOL4, NUDT5, OXSR1, COL12A1, STK39, GARS1, BAZ2B, MCM6, VPS13D, PSMC5, NXF1,
SST, EPC2, FAM171B, OSBPL8, KLF7, SLC1A2, NELFE, USP1, SLIT1, KCNH7, R3HDM1, GABRE, USP34, AGAP3, ZNF280B, LSM8, ENSG00000290263, GOSR1, MYLK, CS, GRB10, CKAP5, SATB2, CABIN1, AP1B1,
BOD1L1, MIDN, SNX17, DCTN4, GRIN1, ASS1, TMSB4X, MAPRE1, MAP3K2, BCL6, CCNF, EIF3K, FH, EPHA4, ZDHHC9, EHBP1, ANKRD27, STAT1, QSER1, AGTPBP1, TBKBP1, USP51, NBEA, SUZ12, FAT4,
TJP1, CSDC2, CTDSPL2, ATP2B1, MMP2, GRM7, ZNF280D, GKAP1, DNAJA1, FASN, CAPRIN1, MDM4, VIRMA, RBBP7, KIAA1958, PEG10, SV2A, SH3PXD2A, JDP2, BCOR, ST18, LCLAT1, ARL8B, TRMT2B, VPS13C,
LONRF1, METAP2, NR4A1, ELP3, SCN2A, PRKAR2B, PEDS1, SYT17, CPNE8, DYRK1A, STXBP4, SSH2, AP2B1, LRRC58, BMP2, CD24, CPSF6, KIAA1671, POC5, IRF6, FAM135A, PPID, RAB1A, UBE2NL, ETV1,
FXR2, SF3B4, TP53BP1, TTLL4, PUF60, ZNF385B, IQGAP3, NPAS2, CCDC146, MARF1, ODR4, AFF2, ME2, SLC35G2, ZFYVE27, ACTN4

Targets supported by HITS-CLIP, PAR-CLIP (163):
EZR, DCAF12, ZFR, USP14, MGA, COPS7B, HNRNPA2B1, CDKN1A, MED14, RANBP2, CBLL1, NOLC1, KHSRP, KIFAP3, PRPF8, HP1BP3, HEG1, PPP1CC, UBN2, SERBP1, SETD2, MAP1B, NUSAP1, EIF5, USP33,
AK4, RUFY3, EPC1, NRAS, DDX1, NUP88, PFKP, SRPRA, HIPK1, CHN1, TRPS1, HAUS3, HUWE1, SNRPB2, TNRC6C, NCOA2, PAPOLA, ID2, ADAM10, CBX6, PLAA, RFX7, ASH1L, FNBP1, HMG20A,
SENP2, KRIT1, EP300, ERBIN, TMPO, STRBP, PFDN6, ASAP1, PPA1, KPNA1, PPP6C, SETD5, SRRM2, POLH, ATXN2, KLHL24, SPRED2, BCL7A, MED1, BRCA1, ENSG00000285253, KLHL5, CNBP, RPS16, RCHY1,
BMI1, CLTC, SAMD4B, CFAP97, ANKHD1-EIF4EBP3, DNAJA2, MTPN, VEZF1, DENND6A, RBM10, WAC, CHD7, MAPKAP1, PLAGL2, MLH3, TRIM33, POC1B-GALNT4, CHD9, GDI2, UBR4, H2AC6, RBMXL1, UBAP2L, MAPK6, EIF4G2,
TOP2B, RSL1D1, EPB41L4A, LCOR, ACTR2, LOC128125822, NAA50, DENND4C, PPWD1, HIVEP1, TFAP2A, PAN2, MTDH, TNPO1, CD164, NCOR2, CEP350, ENSG00000260272, HNRNPA3, PDZD8, PCM1, FBXO28, CAPZB, NIPBL, RPL5,
AP3B1, RSRC2, DHX36, NR3C1, GANAB, SMURF1, SMG7, MYBPC1, ARHGAP11A, CNOT1, EIF4ENIF1, YWHAG, GNB1, FNDC3A, BLTP2, PRR14L, RMND5A, TAOK1, ZBED6, TXN, RIMOC1, FAR1, ATP6V1A, ZZEF1, RHOT1,
MBNL1, BUB1, TRIP12, CRYBG1, CHST10, ATF7IP, NUP153, YY1, CAMK2D, WASF2, POU2F1, MAML2, SLC30A6

Targets supported by Luciferase Reporter Assay (1):
HNF4A

Targets supported by PAR-CLIP (987):
RTL8A, FSTL5, MCM10, ZC3H12A, MEF2A, FBRSL1, GSK3B, EIF5B, RIF1, DKC1, H2BC11, NSUN3, PAXBP1, IKZF5, PIK3CB, AGGF1, TNRC18, DCLRE1C, ZNF33A, MLLT1, CDC25A, TTN, JADE1, FOXK2, PDE3A,
SMG5, NEU3, TTK, MECP2, SAMTOR, CAMSAP2, WDFY1, SCYL2, NFIB, IQSEC1, MRPS21, SZRD1, BTN3A3, DNMT1, CREBRF, WTAP, KCTD3, TBR1, RFK, TEAD4, SP2, SEC24A, NCOA3, CARM1, PPP6R1,
OGT, LMNB2, HOOK1, POLR3F, BCAR1, FOXN2, CXXC5, MICU1, NOP9, RELCH, MLEC, ARHGAP5, PM20D2, CDK4, HMGA1, PTK7, SELENOI, TNIP1, MEA1, RPRD2, GSK3A, ZNF184, PLEKHF2, SSU72, KMT5B,
MTA3, NR4A2, HLA-B, SEC24C, ZEB2, ZNF253, E2F1, IGF2BP2, RAD1, OR7G1, CDR2, SIAH2, EFR3A, PTPN12, ZC3H12C, XDH, HSP90AB1, ZIC2, PLCL2, ENSG00000254692, FBXL3, ARID4B, ZNF664, CSRP1, MT-ND5,
ZNF549, COL4A3, C6orf120, ACAD10, TBC1D10B, TXNDC12, PPP2R5E, EPM2AIP1, TOP2A, NBN, TMEM63B, RTN4IP1, ARID1A, PPP4R3B, UNKL, MTMR12, RPL18A, EXD2, GATA6, BASP1, TGIF2, IGSF22, PSMC2, PREX1, POLG,
GBA2, NUP155, FNDC3B, ZNF729, ZBTB40, CHD1, SLC25A3, EID1, SOCS4, ZNF430, ZBP1, MESD, PIGH, NFAT5, HSDL1, PPP2CB, CCDC117, SNRNP200, MKNK2, SBDS, C2CD5, WDR1, SNAP23, ADNP, ETV3,
UBE4A, EIF2B4, SAR1B, LIPT1, PPM1K, ZNF684, PCYT1A, MIB1, CLIC4, THAP1, MRPL37, LOC128125816, PSMB2, GCLM, HDLBP, RSPRY1, CALD1, CLSTN1, DESI1, DUSP7, AP3S2, FOXP2, FANCB, ATXN7L2, KMT2A,
MSANTD7, MOB3B, ENSG00000197991, TACR2, POLA2, UBE2Q1, LATS1, GPR15, ANKRD50, TSC22D1, ARFIP2, ZFP62, CNIH1, ESD, NR2F2, CCDC186, ELK4, RABGAP1, MYD88, HMGB2, SAR1A, ANKIB1, KBTBD6, KLF2, MEF2D,
GPR78, P2RY1, PHF3, CPSF7, KIF26A, COX10, PABPC5, ADIPOR2, AGFG2, TYK2, CRYZ, GSTK1, GEMIN4, CTNNB1, SETD6, FOXF1, FOXC1, DDB2, ZNF195, OSBPL9, ZNF263, OSER1, ATOSA, ARRDC3, AGO2,
GALNT2, BMP2K, SYNM, PALM2, CYRIB, CTTNBP2NL, ZNF714, KMT2E, N4BP2L2, DEXI, ZNF613, NFE2L2, RSU1, LRRFIP1, PELI1, SLC25A32, SDC2, SRSF9, BICRAL, DCAF16, HIVEP2, ATAD5, MGAT5, MAGED2, MBNL2,
TRAF3, ZNF778, HLA-DPB1, KLHL12, MKI67, VCP, IFT80, PPP1R12A, TMBIM6, ARID5B, HDHD5, CASP8AP2, STAU1, CPEB2, TERF2IP, SLTM, PROSER1, DAZAP2, CAD, TEAD1, B4GALT5, H4C3, CADPS2, RAE1, SDHB,
TRAF4, USP9X, LRRC57, NRBF2, RBBP6, ZBTB34, KLF3, MT-ND1, MAP3K1, FOSL2, POLE3, WHAMM, HOMEZ, SIN3B, ALX4, ZRANB2, MFF, CA8, DNAJC6, SON, TSC1, UBA6, SERTAD2, GABARAP, RORA,
PAFAH1B2, SMG1, MT-CYB, ZNF540, TAX1BP1, RIPK2, NKAP, ISG20L2, ERLIN1, THAP11, ORMDL1, UBE2E3, EPHB4, PCDHGA12, PNRC1, SMCO4, RREB1, SOCS5, OAS1, PNPLA4, PIGB, ZNF462, ATP13A3, LIMA1, KANSL3,
SEC61G, DDB1, ZNF721, PSMA4, ENSG00000282988, ADO, SPTBN1, HMGXB3, ZNF800, KIAA1586, DHPS, BAG2, H2BC9, PNISR, PRR12, RPS11, GATC, SGK1, SAMD12, MAML1, ELMO1, CFAP184, FRYL, AFF4, HAT1,
MBTD1, ARL2BP, PCBP2, LOXL2, RPA1, OLR1, HMGCR, ERF, KIF21A, DHX40, SRSF11, RHNO1, HMGXB4, SMAD2, ABCF2, C2orf81, IRF2BP2, UBE2G1, MGAT2, OLFM1, TMEM248, DUSP16, OTUD7B, GMFB, BACE2,
PRLR, B3GALNT2, SLC1A5, POGZ, ZNF207, PRKAG1, MATR3, KLF9, MTF2, NALF2, MTF1, TMEM245, BCDIN3D, SUPT16H, CALM1, CCT5, AZIN1, SMAD3, UBE2D2, PICALM, SEPHS2, LYSMD1, SLC35F6, PPP3CA, SULF2,
SNU13, NAP1L4, ANKRD40, STIP1, KDM1A, AMER1, ENSG00000286235, HBP1, EIF3J, RAB11FIP2, SMCR8, DLG1, PEA15, TLR10, RBBP8, NCBP3, SERPINB9, NSD1, RNF113A, SLC15A1, CTNNA1, SAP30L, SCARB1, ABHD13, KLHDC3,
ZIC5, SOX5, ACOT9, MOB1A, ROCK1, ATP1A1, VPS45, MMUT, RBBP5, COG8, DESI2, MEX3C, CEP55, SUGP2, TRIM4, ZNF567, MYCBP, H3-3B, RUNX3, CDYL, ARHGAP35, ELL, ZNF644, GABPB1, PARN,
MED28, RASA2, PHF12, NSD3, RAB3GAP2, ZNF385A, RAB14, MED8, AGBL5, GOLPH3, SCYL1, DOP1A, XRCC5, CAMK4, WIZ, SIK2, IMPDH1, TRIM56, ZBTB5, TGFBRAP1, ZNFX1, TRAPPC1, INTS14, PAIP2, RPAP2,
SENP3, TENT4A, CASC3, UBE2C, USP53, JMJD1C, HIPK3, TMEM39B, CEP89, IFT38, MARK1, CCAR1, AGPS, ELOVL1, UBE2J2, PPP1R11, RPL3, POGK, VPS4B, MIR1915HG, CENPO, RPL30, ALDH1B1, GALNTL6, DEPDC5,
NABP1, COPB1, TMEM64, IRF1, WDR38, CSNK2A2, LRIF1, MSL2, ZFPL1, TOP3A, ZDBF2, KPNB1, UBE4B, HOXD8, ARL6IP6, LRRC8D, CIAO2A, DNA2, GREB1, SEC23B, GSE1, PTP4A2, TWF1, H2BC13, AARS1,
PABPN1, CPNE3, WDR43, MAPRE3, OXA1L, PTPRJ, FAM120A, BRK1, UBQLN1, PHC3, ZNF616, YWHAH, MCM3, GAPVD1, ARMCX5, ZBTB35, ZNF827, SEPTIN2, YTHDF3, API5, HHATL, ZMYND11, STARD4, MRPS31, RASGRP3,
ANKRD46, PDCD10, ITIH3, SLC41A1, ITSN2, PPP2R5C, ACOT8, ZBTB20, HIPK2, LTN1, TBX3, NECTIN3, TTC1, ZYG11B, CCM2, RRM1, AGO1, ALMS1, UCHL5, ZNF91, SLC38A2, ILF3, MSI2, UBB, IGF1R,
UQCRC2, LUC7L2, XPO7, MADD, MLLT10, ABHD17B, SNX2, PCDH7, TOMM70, XRCC2, CMPK1, ZNF121, CDH5, C1orf52, FARSA, LGR4, UBXN2A, CHD4, YWHAE, ATP1B1, DMKN, HMGCS1, NDUFA6, KANSL1, NIP7,
CCL22, TENT2, MAPK8, GPD2, ZFP36L1, IRAK4, YTHDF2, CAND1, RAB30, SLAIN2, DRG1, CBL, SREK1, NAP1L1, ZNF561, ZFAND3, KLHL15, NPAT, AGPAT3, ATL2, TRIAP1, CEBPZOS, ZBTB41, VAPA, PIK3C2B,
RHOBTB3, SEMA7A, TIMM50, GATAD1, EDRF1, GLRX2, QRICH1, KDM4B, ADCY3, CLDN12, SRF, APP, TMEM128, SMC4, PCNX1, SEC23A, ATP5F1C, PCNP, ARL6IP5, DCAF8, ZNF431, RRAGC, DDX6, ELOA, SRRT,
TAF3, PPP1CB, UBQLN2, PWWP2A, SRSF5, MDM2, TMEM39A, BRAF, RPRD1B, RBL2, SETX, POLR2C, PRKAA1, PSMB3, MYC, ZHX1, USP46, PNOC, TCF4, HSPH1, FRS2, PRR14, DDX21, TUBGCP4, BTBD1,
SECISBP2L, TPX2, ANLN, LIN9, SP1, HVCN1, SHLD3, CCNT1, GLE1, GJC1, MEN1, DCAF7, TENT5C, NUFIP2, UBP1, HERC1, KDM4A, PAX5, PDCD4, SPTAN1, ZWILCH, CAPZA1, CLIP4, PCDHGA1, DHX33,
MINDY3, PTK2, MYO9A, NCS1, SERINC3, ZNF426, SYBU, EAF1, RNF138, ULK4, TLK1, CELF1, LATS2, UQCR11, TMTC3, ZNF740, RAN, ZMIZ1, ZNF318, TOGARAM1, LPAR1, LPL, USP42, RICTOR, CHD8,
ZBTB18, DLST, YKT6, PER2, SELENOF, ELOVL5, DDX31, ZFC3H1, RBM34, MXI1, PRKCH, SMARCA5, RNF41, PLEKHM3, MT-ND3, FXR1, BROX, AKT3, NBEAL2, CTSA, G3BP1, RAD21, CFLAR, HECTD1, ILF2,
BRD4, AEBP2, SHMT2, RAB11FIP5, RAB18, ZNF652, FOXJ2, FBXO3, INSIG2, ZNF33B, ALG11, HYCC1, NFATC2, PANK3, SERP1, TCF12, PRDM2, SEC61B, TACC3, CCNB2, UBAC2, RFC1, KCTD5, EIF2AK4, SLC25A17,
RAB11FIP1, SLMAP, SCAF4, CLUH, CASP2, DNAJC25, PIK3R4, TPGS2, NR1D2, INO80D, RPS14, ITM2B, SNAPC3, CSNK2A1, MIER3, SCAF8, ORC5, WDR75, CUX1, EMC2, DCAF13, HNRNPU, BTAF1, PDHB, ALAS1,
ATXN7L3B, MKLN1, HNRNPH3, RASIP1, ZNF670, KPNA6, TLCD3B, IDH3A, SKI, ZNF443, KRR1, ABCA5, ADSS1, CIC, WEE1, RPA2, DDX47, CNPY3, EFEMP1, KIAA0232, CHM, AHCYL1, ZFHX3, ZNF41, PRSS8,
GIGYF1, EAPP, GTF2A2, SF3B3, IKZF2, ME1, SGPL1, SMAD5, KMT2C, BSG, BRI3BP, MAST4, ZBTB38, PEG3, ZNF682, NDFIP2, ELL2, USF3, ATP5MG, ZNF608, ARID2, TET2, TNFRSF1A, TRMT61A, BTG2,
PBX3, VKORC1L1, DST, SEPHS1, ANKRD33B, GOLGA1, CALR, KIF2C, PCGF3, MTCL2, ASXL2, IKZF3, GAB1, KLF12, TACC1, ZEB1, RAI1, SHOC2, HDAC7, ALPI, CNOT9, SREBF2, YWHAB, NKTR, BTN3A2,
DUSP4, LRPPRC, MTHFD1L, DCLRE1B, GAN, ZNF823, FEM1B, HYCC2, HOXC8, MRPS30, MYO1G, SOS2, KRT80, RLIM, MCL1, ZNF439, HSPA4, CCDC90B, SLC16A6, DDA1, ZBTB39, TRIM13, SEC31A, BHLHE40, BAZ1A,
EIF2B2, LHFPL2, ZNF217, NSD2, FYRD1, PIK3R1, MRPS25, TNRC6A, RASSF7, PARK7, LRRC37A3, CPSF1, PSD4, PFKFB3, FUBP3, ZNF724, SMAD7, MYO10, CBS, RBM12, MTERF1, MDH1, APC, UQCRFS1, RAPGEF2,
TMED7-TICAM2, KMT2D, ALAD, URI1, GLCCI1, RAB39A, RNASET2, ALPK1, KCTD12, C1orf74, FNIP2, MOB3A, TRPV3, ZNF560, LTBP1, NPRL3, RBAK, ANKRD11, PRKAB2, CHORDC1, PRKCD, MOSMO, NFATC3, SSRP1, MYO18A,
SWAP70, FUBP1, AMBRA1, LSM14A, TNRC6B, SIAH1, SPTY2D1, ZNF562, EFHD2, FBXW2, TMEM181, CHEK1, KAT6B, STK3, GREM1, RNF10, KAT6A, TAB2, UHMK1, ACVR2A, FAM111B, MACIR, ZFX, LTK, ARV1,
RNGTT, UBAP1, FUCA2, TRAM2, TNPO2, MAP3K8, ADAM17, TM9SF3, MEF2C, H1-4, AP5S1, CCDC32

Targets supported by PAR-CLIP, qCLASH (4):
MT-ATP8, MT-CO1, MT-ND4, MT-ND4L

Targets supported by qCLASH (2):
- MT-ATP6 (mitochondrially encoded ATP synthase 6)
- KLF4 (KLF transcription factor 4)

microRNA: hsa-miR-629-5p
